Organism: Homo sapiens
Source: GenCC gene-disease validity submissions

Genes (4):
- PPM1F (protein phosphatase, Mg2+/Mn2+ dependent 1F): limited (autosomal recessive, PanelApp Australia) PMID:30250217
- PLEC (plectin): limited (autosomal recessive, Ambry Genetics)
- KIF12 (kinesin family member 12): definitive (autosomal recessive, King Faisal Specialist Hospital and Research Center) PMID:30250217 PMID:30976738
- USP53 (ubiquitin specific peptidase 53): strong (autosomal recessive, Ambry Genetics)

Disease: cholestasis
Identifier: MONDO:0001751
